# UFSP2

Organism: Homo sapiens
Source: miEAA, NPInter mature

microRNAs (40):
- hsa-miR-1324
- hsa-miR-1468-5p
- hsa-miR-151a-3p
- hsa-miR-16-1-3p
- hsa-miR-192-3p
- hsa-miR-200a-3p
- hsa-miR-200b-3p
- hsa-miR-200c-3p
- hsa-miR-2054
- hsa-miR-208a-3p
- hsa-miR-208b-3p
- hsa-miR-223-3p
- hsa-miR-297
- hsa-miR-302a-3p
- hsa-miR-3065-3p
- hsa-miR-30a-3p
- hsa-miR-30d-3p
- hsa-miR-30e-3p
- hsa-miR-3156-5p
- hsa-miR-3166
- hsa-miR-3167
- hsa-miR-3180-3p
- hsa-miR-335-3p
- hsa-miR-370-3p
- hsa-miR-379-3p
- hsa-miR-380-3p
- hsa-miR-411-3p
- hsa-miR-4275
- hsa-miR-4328
- hsa-miR-452-3p
- hsa-miR-483-3p
- hsa-miR-491-3p
- hsa-miR-520a-3p
- hsa-miR-525-3p
- hsa-miR-548b-3p
- hsa-miR-550a-3p
- hsa-miR-600
- hsa-miR-668-3p
- hsa-miR-675-3p
- hsa-miR-876-3p
